microRNA set: ATPase binding (GO:0051117)
Species: Mus musculus
Database: miEAA, GO Annotations indirect mature

microRNAs (139):
- mmu-let-7b-5p
- mmu-miR-103-3p
- mmu-miR-1192
- mmu-miR-1195
- mmu-miR-1199-5p
- mmu-miR-124-3p
- mmu-miR-125b-1-3p
- mmu-miR-128-3p
- mmu-miR-129-1-3p
- mmu-miR-129-2-3p
- mmu-miR-129-5p
- mmu-miR-130a-3p
- mmu-miR-130b-3p
- mmu-miR-136-5p
- mmu-miR-140-5p
- mmu-miR-143-3p
- mmu-miR-144-3p
- mmu-miR-145a-5p
- mmu-miR-148a-3p
- mmu-miR-148b-3p
- mmu-miR-149-5p
- mmu-miR-150-5p
- mmu-miR-152-3p
- mmu-miR-155-3p
- mmu-miR-15a-5p
- mmu-miR-17-5p
- mmu-miR-181a-5p
- mmu-miR-188-5p
- mmu-miR-1896
- mmu-miR-190a-5p
- mmu-miR-1912-3p
- mmu-miR-1927
- mmu-miR-1960
- mmu-miR-1971
- mmu-miR-1981-5p
- mmu-miR-1983
- mmu-miR-199a-5p
- mmu-miR-19a-3p
- mmu-miR-19b-3p
- mmu-miR-203-3p
- mmu-miR-208a-5p
- mmu-miR-214-3p
- mmu-miR-216a-5p
- mmu-miR-218-5p
- mmu-miR-223-3p
- mmu-miR-23a-3p
- mmu-miR-24-3p
- mmu-miR-26a-5p
- mmu-miR-27a-3p
- mmu-miR-290a-3p
- mmu-miR-292a-3p
- mmu-miR-297a-5p
- mmu-miR-298-5p
- mmu-miR-29b-3p
- mmu-miR-301a-3p
- mmu-miR-301b-3p
- mmu-miR-3064-5p
- mmu-miR-3065-5p
- mmu-miR-3072-3p
- mmu-miR-3082-5p
- mmu-miR-3083-5p
- mmu-miR-3085-3p
- mmu-miR-3089-5p
- mmu-miR-3094-5p
- mmu-miR-3095-5p
- mmu-miR-30a-5p
- mmu-miR-30b-5p
- mmu-miR-30c-5p
- mmu-miR-30d-5p
- mmu-miR-30e-5p
- mmu-miR-3110-5p
- mmu-miR-324-3p
- mmu-miR-329-3p
- mmu-miR-33-3p
- mmu-miR-33-5p
- mmu-miR-340-5p
- mmu-miR-342-3p
- mmu-miR-344f-5p
- mmu-miR-3473b
- mmu-miR-34b-5p
- mmu-miR-362-3p
- mmu-miR-362-5p
- mmu-miR-363-5p
- mmu-miR-377-3p
- mmu-miR-378a-3p
- mmu-miR-381-3p
- mmu-miR-384-5p
- mmu-miR-3961
- mmu-miR-412-3p
- mmu-miR-421-3p
- mmu-miR-425-5p
- mmu-miR-466b-3p
- mmu-miR-466c-3p
- mmu-miR-466d-5p
- mmu-miR-466f-3p
- mmu-miR-466i-3p
- mmu-miR-466i-5p
- mmu-miR-466k
- mmu-miR-466l-3p
- mmu-miR-466l-5p
- mmu-miR-466m-3p
- mmu-miR-466o-3p
- mmu-miR-466p-3p
- mmu-miR-466q
- mmu-miR-467a-5p
- mmu-miR-467f
- mmu-miR-495-3p
- mmu-miR-499-5p
- mmu-miR-503-5p
- mmu-miR-509-3p
- mmu-miR-5098
- mmu-miR-5104
- mmu-miR-5125
- mmu-miR-5127
- mmu-miR-5135
- mmu-miR-539-3p
- mmu-miR-541-5p
- mmu-miR-546
- mmu-miR-590-3p
- mmu-miR-665-3p
- mmu-miR-669c-3p
- mmu-miR-669f-3p
- mmu-miR-669n
- mmu-miR-672-3p
- mmu-miR-694
- mmu-miR-706
- mmu-miR-709
- mmu-miR-741-3p
- mmu-miR-743a-3p
- mmu-miR-743b-3p
- mmu-miR-758-3p
- mmu-miR-759
- mmu-miR-761
- mmu-miR-7b-5p
- mmu-miR-802-5p
- mmu-miR-804
- mmu-miR-873a-5p
- mmu-miR-876-5p
- mmu-miR-9-5p
